Phenotype: abnormal joint morphology
Species: Mus musculus
Database: Mouse Genome Informatics, Mammalian Phenotype annotations of single-gene genotypes
Description: any structural anomaly of the moveable articulation point of two or more bones
Identifier: MP:0002932
Parent terms: is a abnormal skeleton morphology
Child terms with annotated genes: joint swelling (8); fused joints (191); calcified joint (7); abnormal rib joint morphology (92); joint dislocation (10); abnormal synovial joint morphology (129); abnormal limb joint morphology (26); abnormal girdle joint morphology (13); abnormal cartilaginous joint morphology (94); abnormal fibrous joint morphology (147)
Further genes annotated only to more specific terms: 365

Genes whose perturbation gives this phenotype (67):
- Hspg2 (perlecan (heparan sulfate proteoglycan 2)): Hspg2<tm1.1Soni>/Hspg2<tm1.1Soni> PMID:18647752
- Tram2 (translocating chain-associating membrane protein 2): Tram2<tm1a(KOMP)Wtsi>/Tram2<tm1a(KOMP)Wtsi>
- Cpap (centrosome assembly and centriole elongation protein): Cpap<tm1a(EUCOMM)Wtsi>/Cpap<tm1a(EUCOMM)Wtsi> PMID:23166506; Cpap<tm1a(EUCOMM)Wtsi>/Cpap<tm1a(EUCOMM)Wtsi>
- mp107H: mp107H/mp107H PMID:27534441
- Tent5a (terminal nucleotidyltransferase 5A): Tent5a<m1Mhda>/Tent5a<m1Mhda> PMID:26803617; Tent5a<em1(IMPC)Ccpcz>/Tent5a<em1(IMPC)Ccpcz>
- Bpnt2 (3'(2'), 5'-bisphosphate nucleotidase 2): Bpnt2<Gt(KST245)Byg>/Bpnt2<Gt(KST245)Byg> PMID:18539921
- Ids (iduronate 2-sulfatase): Ids<tm1Muen>/Y PMID:17876721
- Sik3 (SIK family kinase 3): Sik3<tm1a(EUCOMM)Hmgu>/Sik3<tm1a(EUCOMM)Hmgu>
- Tnf (tumor necrosis factor): Tnf<tm2Gkl>/Tnf<+> PMID:29618659
- C1rl (complement component 1, r subcomponent-like): C1rl<tm1b(EUCOMM)Hmgu>/C1rl<tm1b(EUCOMM)Hmgu>
- Il6st (interleukin 6 signal transducer): Il6st<tm1Ard>/Il6st<tm1Ard> PMID:11457894
- Slc25a21 (solute carrier family 25 (mitochondrial oxodicarboxylate carrier), member 21): Slc25a21<tm1a(KOMP)Wtsi>/Slc25a21<tm1a(KOMP)Wtsi>
- Lama2 (laminin, alpha 2): Lama2<dy-Pas>/Lama2<dy-Pas> PMID:12609503
- Dym (dymeclin): Dym<em1(IMPC)Tcp>/Dym<em1(IMPC)Tcp>
- Slc26a2 (solute carrier family 26 (sulfate transporter), member 2): Slc26a2<tm1Aros>/Slc26a2<tm1Aros> PMID:15703192
- Klk11 (kallikrein related-peptidase 11): Klk11<em1(IMPC)Ccpcz>/Klk11<em1(IMPC)Ccpcz>
- Cacna1s (calcium channel, voltage-dependent, L type, alpha 1S subunit): Cacna1s<mdg>/Cacna1s<mdg> PMID:14300096
- Chtop (chromatin target of PRMT1): Chtop<tm1a(EUCOMM)Wtsi>/Chtop<+>
- Enpp1 (ectonucleotide pyrophosphatase/phosphodiesterase 1): Enpp1<ttw>/Enpp1<ttw> PMID:7344126; Enpp1<m1Amgn>/Enpp1<m1Amgn> PMID:19419305; Enpp1<asj-2J>/Enpp1<asj-2J> PMID:25479107; 2 more
- Thra (thyroid hormone receptor alpha): Thra<tm1Syc>/Thra<+> PMID:24914936
- Bmpr1b (bone morphogenetic protein receptor, type 1B): Bmpr1b<tm1Kml>/Bmpr1b<tm1Kml> PMID:15781876; Bmpr1b<tm1Kml>/Bmpr1b<tm1Kml> PMID:10631182
- Acvr1 (activin A receptor, type 1): Acvr1<tm1Emsh>/Acvr1<+> PMID:22508565
- Chkb (choline kinase beta): Chkb<flp>/Chkb<flp>
- Syvn1 (synovial apoptosis inhibitor 1, synoviolin): Syvn1<tm1Tn>/Syvn1<+> PMID:12975321
- Gsc (goosecoid homeobox): Gsc<tm1Pgr>/Gsc<tm1Pgr> PMID:9533949
- Duoxa2 (dual oxidase maturation factor 2): Duoxa2<tm1b(KOMP)Wtsi>/Duoxa2<tm1b(KOMP)Wtsi>
- Klk15 (kallikrein related-peptidase 15): Klk15<em1(IMPC)Ccpcz>/Klk15<em1(IMPC)Ccpcz>
- Phex (phosphate regulating endopeptidase homolog, X-linked): Phex<m1Jrt>/Phex<+> PMID:22573557
- Ube2n (ubiquitin-conjugating enzyme E2N): Ube2n<em1(IMPC)Ccpcz>/Ube2n<+>
- Ltbp3 (latent transforming growth factor beta binding protein 3): Ltbp3<tm1Bdvc>/Ltbp3<tm1Bdvc> PMID:11790802
- Prg4 (proteoglycan 4 (megakaryocyte stimulating factor, articular superficial zone protein)): Prg4<tm1Mawa>/Prg4<tm1Mawa> PMID:15719068; Prg4<tm1(GFP/cre/ERT2)Abl>/Prg4<tm1(GFP/cre/ERT2)Abl>; Prg4<em1(IMPC)Ccpcz>/Prg4<em1(IMPC)Ccpcz>
- Ank (progressive ankylosis): Ank<ank>/Ank<ank> PMID:10894769; Ank<tm1.1Kng>/Ank<tm1.1Kng> PMID:16869722; Ank<tm1.1Kng>/Ank<tm1.1Kng> PMID:17186460
- Sumf1 (sulfatase modifying factor 1): Sumf1<Gt(RST760)Byg>/Sumf1<Gt(RST760)Byg> PMID:17360554
- Lrrk1 (leucine-rich repeat kinase 1): Lrrk1<tm1b(KOMP)Wtsi>/Lrrk1<tm1b(KOMP)Wtsi>
- Rhobtb3 (Rho-related BTB domain containing 3): Rhobtb3<tm1a(KOMP)Wtsi>/Rhobtb3<tm1a(KOMP)Wtsi>; Rhobtb3<tm1a(KOMP)Wtsi>/Rhobtb3<tm1a(KOMP)Wtsi> PMID:24652767
- Smad3 (SMAD family member 3): Smad3<tm1Cxd>/Smad3<tm1Cxd> PMID:11285272
- Fgf9 (fibroblast growth factor 9): Fgf9<Eks>/Fgf9<Eks> PMID:12140681; Fgf9<tm1Zgwg>/Fgf9<+> PMID:28169396; Fgf9<tm1Zgwg>/Fgf9<tm1Zgwg> PMID:28169396
- Nsun2 (NOL1/NOP2/Sun domain family member 2): Nsun2<tm1a(EUCOMM)Wtsi>/Nsun2<tm1a(EUCOMM)Wtsi>; Nsun2<tm1a(EUCOMM)Wtsi>/Nsun2<tm1a(EUCOMM)Wtsi> PMID:24652767
- Ube2g1 (ubiquitin-conjugating enzyme E2G 1): Ube2g1<tm1b(EUCOMM)Hmgu>/Ube2g1<tm1b(EUCOMM)Hmgu>
- Crebbp (CREB binding protein): Crebbp<tm1Sis>/Crebbp<+> PMID:9294190
- Cnpy2 (canopy FGF signaling regulator 2): Cnpy2<em1(IMPC)Wtsi>/Cnpy2<+>
- Suco (SUN domain containing ossification factor): Suco<Gt(KST050)Byg>/Suco<Gt(KST050)Byg> PMID:20440000
- G6pc1 (glucose-6-phosphatase catalytic subunit 1): G6pc1<tm1Jyc>/G6pc1<tm1Jyc> PMID:8640227
- Kcnn4 (potassium intermediate/small conductance calcium-activated channel, subfamily N, member 4): Kcnn4<em1(IMPC)Ccpcz>/Kcnn4<em1(IMPC)Ccpcz>
- Fgr (FGR proto-oncogene, Src family tyrosine kinase): Fgr<Mhdaali18>/Fgr<Mhdaali18> PMID:16964445
- Hoxd10 (homeobox D10): Hoxd10<tm1Mrc>/Hoxd10<tm1Mrc> PMID:9409668
- Hoxd12 (homeobox D12): Hoxd12<m1Hsj>/Hoxd12<m1Hsj> PMID:19108020
- Mmp14 (matrix metallopeptidase 14 (membrane-inserted)): Mmp14<tm1Hbh>/Mmp14<tm1Hbh> PMID:14610065; Mmp14<tm1Ski>/Mmp14<tm1Ski> PMID:16926191
- Col9a2 (collagen, type IX, alpha 2): Col9a2<tm1b(EUCOMM)Wtsi>/Col9a2<tm1b(EUCOMM)Wtsi>
- Pitx1 (paired-like homeodomain transcription factor 1): Pitx1<em1(IMPC)Wtsi>/Pitx1<+>
- Klk12 (kallikrein related-peptidase 12): Klk12<em1(IMPC)Ccpcz>/Klk12<em1(IMPC)Ccpcz>
- Trabd2b (TraB domain containing 2B): Trabd2b<em2(IMPC)Ccpcz>/Trabd2b<em2(IMPC)Ccpcz>
- Smoc1 (SPARC related modular calcium binding 1): Smoc1<Tn(sb-lacZ,GFP)IR3.PV384Jtak>/Smoc1<Tn(sb-lacZ,GFP)IR3.PV384Jtak> PMID:21194678
- Acan (aggrecan): Acan<mpc227H>/Acan<mpc227H> PMID:27534441
- Pepd (peptidase D): Pepd<tm1a(KOMP)Wtsi>/Pepd<tm1a(KOMP)Wtsi>
- Ssbp2 (single-stranded DNA binding protein 2): Ssbp2<tm1Lana>/Ssbp2<tm1Lana> PMID:20348955
- Fbn2 (fibrillin 2): Fbn2<tm1Rmz>/Fbn2<tm1Rmz> PMID:11470817; Fbn2<em1(IMPC)Rbrc>/Fbn2<em1(IMPC)Rbrc>
- Col1a2 (collagen, type I, alpha 2): Col1a2<oim>/Col1a2<oim> PMID:8446583
- Shh (sonic hedgehog signaling molecule): Shh<Dsh>/Shh<+> PMID:15841179
- Wnt9a (WNT family member 9A): Wnt9a<tm1.1Chha>/Wnt9a<tm1.1Chha> PMID:16818445; Wnt9a<tm2Chha>/Wnt9a<tm2Chha> PMID:16818445
- Dnase1l2 (deoxyribonuclease 1-like 2): Dnase1l2<tm1.1(KOMP)Wtsi>/Dnase1l2<tm1.1(KOMP)Wtsi>
- Ihh (Indian hedgehog): Ihh<tm1Amc>/Ihh<tm1Amc> PMID:10465785
- Errfi1 (ERBB receptor feedback inhibitor 1): Errfi1<tm1.1Jwj>/Errfi1<tm1.1Jwj> PMID:17987665
- Mapkapk2 (MAP kinase-activated protein kinase 2): Mapkapk2<tm1b(EUCOMM)Hmgu>/Mapkapk2<tm1b(EUCOMM)Hmgu>
- Sbsn (suprabasin): Sbsn<em1(IMPC)Ccpcz>/Sbsn<em1(IMPC)Ccpcz>
- Cyp27b1 (cytochrome P450, family 27, subfamily b, polypeptide 1): Cyp27b1<tm1b(EUCOMM)Hmgu>/Cyp27b1<tm1b(EUCOMM)Hmgu>
- Tal (talipes): Tal/Tal
